TG(20:4(8Z,11Z,14Z,17Z)/24:1(15Z)/20:4(8Z,11Z,14Z,17Z))
Homo sapiens, Harmonizome dataset HMDB Metabolites of Enzymes

Link: http://www.hmdb.ca/metabolites/HMDB55606
Set type: metabolite
Association: protein-metabolite associations by manual literature curation
Measurement: association by literature curation

Genes (34):
- APOA1 (apolipoprotein A1)
- APOA4 (apolipoprotein A4)
- APOA5 (apolipoprotein A5)
- APOB (apolipoprotein B)
- APOC3 (apolipoprotein C3)
- APOE (apolipoprotein E)
- CD36 (CD36 molecule (CD36 blood group))
- CEL (carboxyl ester lipase)
- CES1 (carboxylesterase 1)
- CETP (cholesteryl ester transfer protein)
- CPT1A (carnitine palmitoyltransferase 1A)
- CPT1B (carnitine palmitoyltransferase 1B)
- CPT2 (carnitine palmitoyltransferase 2)
- DGAT1 (diacylglycerol O-acyltransferase 1)
- DGAT2 (diacylglycerol O-acyltransferase 2)
- LIPA (lipase A, lysosomal acid type)
- LIPC (lipase C, hepatic type)
- LIPE (lipase E, hormone sensitive type)
- LIPF (lipase F, gastric type)
- LIPG (lipase G, endothelial type)
- LPL (lipoprotein lipase)
- MGLL (monoglyceride lipase)
- MOGAT1 (monoacylglycerol O-acyltransferase 1)
- MOGAT2 (monoacylglycerol O-acyltransferase 2)
- MOGAT3 (monoacylglycerol O-acyltransferase 3)
- MTTP (microsomal triglyceride transfer protein)
- P4HB (prolyl 4-hydroxylase subunit beta)
- PLB1 (phospholipase B1)
- PNLIP (pancreatic lipase)
- PNLIPRP1 (pancreatic lipase related protein 1)
- PNLIPRP2 (pancreatic lipase related protein 2 (gene/pseudogene))
- PNPLA3 (patatin like domain 3, 1-acylglycerol-3-phosphate O-acyltransferase)
- PNPLA4 (patatin like domain 4, phospholipase and triacylglycerol lipase)
- SLC27A1 (solute carrier family 27 member 1)
